# nuclear lumen (GO:0031981)

Organism: Caenorhabditis elegans
Source: WormEnrichr library GO Cellular Component 2018
Set type: genes annotated to a Gene Ontology cellular component

Genes (200):
gldi-11, srrt-1, let-716, imb-2, spo-11, nol-6, R02D3.8, cdc-6, K12H4.3, swsn-2.2, lmn-1, rpa-1, fog-3, hpl-2, mog-2, nst-1, rad-23, elof-1, tdp-1, mdf-1, dis-3, lsm-6, F44G4.1, lpin-1, rps-13,
C18A3.3, fog-1, H06I04.3, fib-1, ztf-3, rha-1, ztf-8, dscc-1, baf-1, F30A10.9, bub-3, utp-20, exos-8, C49H3.3, nsun-5, puf-8, hcp-6, set-27, M02B7.2, crn-5, ncbp-2, wrn-1, henn-1, sdc-1, rbd-1,
rnp-5, exos-2, uaf-1, K04C2.2, nol-14, C27F2.4, rpt-2, scc-2, lin-9, nol-53, mbl-1, szy-20, W09C5.1, utp-11, puf-12, jun-1, rec-8, nfyc-1, dao-5, let-355, rpt-3, dpy-27, paxt-1, lpd-2, T07F8.4,
rrp-8, cdc-48.1, exos-1, F10E7.5, cdc-14, san-1, hcp-4, mes-4, nol-16, tag-151, klu-2, aatf-1, usip-1, cgef-1, crn-4, exos-7, F29A7.6, rsp-7, adr-2, klu-1, shq-1, C10G11.8, thoc-5, exos-9, tdpt-1,
dpy-26, dxbp-1, lsy-2, let-858, pro-1, psme-3, Y54E10A.10, rpn-5, F26A10.2, nasp-1, smg-4, emb-30, smc-6, mel-28, npp-20, ima-1, mig-32, vps-34, Y40B1B.7, msh-2, F56F11.4, him-6, frg-1, mdf-2, nsun-1,
cep-1, orc-2, eri-1, eif-6, rsd-2, Y52B11A.10, top-1, Y56A3A.28, tass-1, emg-1, rha-2, W04C9.4, rpt-4, Y41C4A.9, T20B12.3, rpt-6, F37A4.2, nasp-2, gldi-1, ZK795.3, nath-10, somi-1, wdr-46, nxf-1, hil-1,
rrsr-1, smu-2, byn-1, C16A3.6, K02F3.12, let-756, sart-3, unc-23, ZK1127.5, C43E11.9, hal-2, rpt-1, nol-10, C34E10.10, dpy-28, pro-2, gld-4, Y53G8AR.9, rpt-5, msh-5, T22H9.1, imb-3, set-29, utp-14, che-1,
nog-1, sel-10, exos-3, him-14, xrn-2, pro-3, sig-7, ubr-4, mau-2, tcer-1, sor-1, F10E7.11, teg-1, sdc-2, imb-1, unc-97, tim-1, ngp-1, zfp-2, exos-4.2, lin-40, rpoa-2, klp-19, msi-1, exos-4.1
